Organism: Mus musculus
Source: miEAA, miRWalk GO mature

microRNAs (18):
- mmu-miR-15a-5p
- mmu-miR-19b-3p
- mmu-miR-758-3p
- mmu-let-7b-5p
- mmu-miR-297a-5p
- mmu-miR-301b-3p
- mmu-miR-26a-5p
- mmu-miR-30e-5p
- mmu-miR-149-5p
- mmu-miR-324-3p
- mmu-miR-9-5p
- mmu-miR-362-5p
- mmu-miR-340-5p
- mmu-miR-223-3p
- mmu-miR-425-5p
- mmu-miR-24-3p
- mmu-miR-136-5p
- mmu-miR-181a-5p

microRNA set: GO0045184 establishment of protein localization
